NEAT1
Homo sapiens, miEAA, NPInter mature

microRNAs (247):
hsa-miR-133b hsa-miR-92b-3p hsa-miR-125a-3p hsa-miR-33a-3p hsa-miR-491-3p hsa-miR-374c-5p hsa-miR-494-3p hsa-miR-139-3p hsa-miR-200b-5p hsa-miR-1306-3p hsa-miR-106b-3p hsa-miR-4295 hsa-miR-409-5p hsa-miR-4319 hsa-miR-29a-5p hsa-miR-362-5p hsa-miR-34a-3p hsa-miR-330-3p hsa-miR-329-3p hsa-miR-6504-3p hsa-miR-30e-3p hsa-miR-4500 hsa-miR-384 hsa-miR-144-3p hsa-miR-4262
hsa-miR-218-1-3p hsa-miR-374a-3p hsa-miR-181b-3p hsa-miR-1251-5p hsa-miR-221-3p hsa-miR-185-3p hsa-miR-187-3p hsa-miR-582-3p hsa-miR-3184-3p hsa-miR-331-3p hsa-miR-6866-3p hsa-miR-363-5p hsa-miR-548a-3p hsa-miR-25-3p hsa-miR-877-3p hsa-miR-130a-3p hsa-miR-135b-5p hsa-miR-502-5p hsa-miR-20b-3p hsa-miR-16-1-3p hsa-miR-499a-3p hsa-miR-487a-3p hsa-miR-92a-1-5p hsa-miR-338-3p hsa-miR-379-3p
hsa-miR-31-5p hsa-miR-217-5p hsa-miR-323a-3p hsa-miR-615-3p hsa-miR-204-3p hsa-miR-892c-3p hsa-miR-326 hsa-miR-143-3p hsa-miR-152-3p hsa-miR-543 hsa-miR-542-3p hsa-miR-184 hsa-miR-299-3p hsa-miR-4676-3p hsa-miR-134-5p hsa-miR-149-3p hsa-miR-205-5p hsa-miR-6893-3p hsa-miR-520f-3p hsa-miR-320c hsa-miR-22-3p hsa-miR-367-3p hsa-miR-376a-3p hsa-miR-208a-3p hsa-miR-155-3p
hsa-miR-372-3p hsa-miR-301b-3p hsa-miR-145-3p hsa-miR-4458 hsa-miR-449a hsa-miR-1249-3p hsa-miR-190a-5p hsa-miR-370-3p hsa-miR-302b-3p hsa-miR-138-2-3p hsa-miR-376c-3p hsa-miR-378a-5p hsa-miR-365b-3p hsa-miR-876-5p hsa-miR-6088 hsa-miR-142-3p hsa-miR-212-5p hsa-miR-300 hsa-miR-381-3p hsa-miR-708-3p hsa-miR-4782-5p hsa-miR-485-3p hsa-miR-199b-5p hsa-miR-301a-3p hsa-miR-5688
hsa-miR-335-3p hsa-miR-19b-1-5p hsa-miR-495-3p hsa-miR-130b-3p hsa-miR-141-3p hsa-miR-520e-3p hsa-miR-452-3p hsa-miR-200a-5p hsa-miR-5590-3p hsa-miR-21-3p hsa-miR-520a-5p hsa-miR-4644 hsa-miR-136-3p hsa-miR-3118 hsa-miR-3666 hsa-miR-539-3p hsa-miR-503-3p hsa-miR-18b-5p hsa-miR-422a hsa-miR-526b-3p hsa-miR-371a-3p hsa-miR-23b-3p hsa-miR-532-3p hsa-miR-146a-3p hsa-miR-506-3p
hsa-miR-23a-3p hsa-miR-199a-5p hsa-miR-1197 hsa-miR-196b-3p hsa-miR-5195-3p hsa-miR-454-3p hsa-miR-93-3p hsa-miR-378e hsa-miR-493-5p hsa-miR-186-3p hsa-miR-1271-3p hsa-miR-374b-3p hsa-miR-365a-3p hsa-miR-140-3p hsa-miR-520c-3p hsa-miR-208b-3p hsa-miR-378f hsa-miR-373-3p hsa-miR-423-5p hsa-miR-665 hsa-miR-378h hsa-miR-378c hsa-miR-34c-5p hsa-miR-320b hsa-miR-497-3p
hsa-miR-375-3p hsa-miR-520d-5p hsa-miR-146b-5p hsa-miR-486-3p hsa-miR-27b-3p hsa-miR-3129-5p hsa-miR-132-3p hsa-miR-219a-5p hsa-miR-551a hsa-miR-125b-5p hsa-miR-302e hsa-miR-339-5p hsa-miR-103a-2-5p hsa-miR-501-3p hsa-miR-6835-3p hsa-miR-154-3p hsa-miR-1224-3p hsa-miR-15b-5p hsa-miR-382-5p hsa-miR-410-3p hsa-miR-340-5p hsa-miR-378b hsa-miR-30d-3p hsa-miR-193b-3p hsa-miR-412-3p
hsa-miR-7-2-3p hsa-miR-188-3p hsa-miR-23c hsa-miR-4306 hsa-miR-655-3p hsa-miR-200c-3p hsa-miR-377-3p hsa-miR-744-3p hsa-miR-874-3p hsa-miR-376b-3p hsa-miR-18a-3p hsa-miR-369-3p hsa-miR-302d-3p hsa-miR-320d hsa-miR-378d hsa-miR-429 hsa-miR-378i hsa-miR-202-3p hsa-miR-302a-3p hsa-miR-760 hsa-miR-4429 hsa-miR-500b-5p hsa-miR-4770 hsa-miR-223-3p hsa-miR-4735-5p
hsa-miR-10b-3p hsa-miR-670-5p hsa-miR-425-5p hsa-miR-3681-3p hsa-miR-3139 hsa-miR-224-5p hsa-miR-96-5p hsa-miR-449b-3p hsa-miR-9-5p hsa-miR-346 hsa-miR-129-2-3p hsa-miR-7153-5p hsa-miR-3064-3p hsa-miR-129-5p hsa-miR-147b-3p hsa-miR-431-5p hsa-miR-30b-3p hsa-miR-668-3p hsa-miR-216a-3p hsa-miR-195-3p hsa-miR-424-5p hsa-miR-182-3p hsa-miR-433-3p hsa-miR-106a-3p hsa-miR-520b-3p
hsa-miR-652-3p hsa-miR-10a-3p hsa-miR-328-3p hsa-miR-613 hsa-miR-455-3p hsa-miR-1298-5p hsa-miR-490-3p hsa-miR-29b-2-5p hsa-miR-488-3p hsa-miR-324-3p hsa-miR-28-3p hsa-miR-519d-3p hsa-miR-489-3p hsa-miR-214-5p hsa-miR-6884-5p hsa-miR-33b-3p hsa-miR-296-3p hsa-miR-342-3p hsa-miR-590-3p hsa-miR-211-3p hsa-miR-450a-1-3p hsa-miR-3529-5p
